# translation activator activity

Organism: Danio rerio
Source: Gene Ontology annotations
Aspect: molecular function
Evidence codes: IBA biological aspect of ancestor; IDA direct assay

Any of a group of soluble proteins functioning in the activation of ribosome-mediated translation of mRNA into a polypeptide.

Genes annotated directly (3):
- dazl (deleted in azoospermia like): enables, IDA PMID:12296827; IBA
- mif4gda (MIF4G domain containing a): enables, IBA
- mif4gdb (MIF4G domain containing b): enables, IBA

Identifier: GO:0008494
Parent terms: is a translation regulator activity
